# PMC9038539-DataSheet1.docx-0-CHEK2 CHEK2

Organism: Homo sapiens
Source: Enrichr library Rummagene kinases
Set type: gene sets mined from supplementary tables of open-access papers
Resource: https://rummagene.com/

Genes (40):
CHRNA4, CIB1, CINP, CLK2, COPS2, COPS3, COPS4, COPS6, COPS7A, COPS7B, COPS8, CREB1, CREBBP, CRY1, CRY2, CSNK1D, CSNK1E, CUL3, CUL4A, NSMCE4A, NTHL1, NUDT1, NUDT15, NUDT18, OGG1,
OTUB1, PALB2, PARK7, PARP1, PARP2, PARP3, PARP4, PAXIP1, PCNA, TPTEP2-CSNK1E, UBE2A, UBE2B, UBE2I, UBE2N, UBE2NL

Study: PMC9038539
